Organism: Homo sapiens
Source: Harmonizome dataset DrugBank Drug Targets
Set type: drug
Association: protein-drug associations by manual literature curation
Measurement: association by literature curation

Genes (8):
- ALB (albumin)
- CYP2C8 (cytochrome P450 family 2 subfamily C member 8)
- CYP2C9 (cytochrome P450 family 2 subfamily C member 9)
- PTGS1 (prostaglandin-endoperoxide synthase 1)
- PTGS2 (prostaglandin-endoperoxide synthase 2)
- SLC22A11 (solute carrier family 22 member 11)
- SLC22A6 (solute carrier family 22 member 6)
- SLC22A8 (solute carrier family 22 member 8)

Gene set: Piroxicam
A monocarboxylic acid amide resulting from the formal condensation of the carboxy group of 4-hydroxy-2-methyl-2H-1,2-benzothiazine-3-carboxylic acid 1,1-dioxide with the exocyclic nitrogen of 2-aminopyridine. (Chemical Entities of Biological Interest Ontology, CHEBI_8249)
Link: http://www.drugbank.ca/drugs/DB00554
